# Microdeletion syndromes

Organism: Homo sapiens
Source: DisGeNET, all sources
Class: Disease or Syndrome

Score below 0.1, mostly text-mined (18):
ANK3 DNASE1L3 HTC2 MAN2C1 SLC25A1 SNRPN CDKL5 TBX1 NSD2 SNURF KMT2B ZNF507 FOXP1 ANKRD11 SETD5 MBD5 PRDM9 EHMT1

UMLS: C1954751
